N-acylphosphatidylethanolamine metabolic process
Saccharomyces cerevisiae S288C, Gene Ontology annotations

The chemical reactions and pathways involving N-acylphosphatidylethanolamines. An N-acylphosphatidylethanolamine is a phosphatidylethanolamine substituted at nitrogen by an acyl group.

Identifier: GO:0070292
Synonyms: N-acylphosphatidylethanolamine metabolism; NAPE metabolic process; NAPE metabolism
Parent terms: is a phosphatidylethanolamine metabolic process
Aspect: biological process
Evidence codes: IBA biological aspect of ancestor; IMP mutant phenotype

Genes annotated directly (1):
- FMP30 (N-acetylphosphatidylethanolamine-hydrolyzing phospholipase D): involved in, IMP PMID:15878693; IBA
